Set: Human adenovirus 23 IVa2 (gene: IVa2)
Species: Homo sapiens
Database: Enrichr library Virus-Host PPI P-HIPSTer 2020
Set type: human proteins that interact, or are predicted to interact, with a virus or viral protein
Resource: http://phipster.org/

Genes (39):
MSH2, ABCA8, ABCG1, ABCF3, ESR1, TAP1, EZR, UBC, ABCA5, ATM, ABCA6, ABCA7, VCP, CSNK2A1, ABCF2, CFTR, SUMO2, BRCA1, TK1, ABCA9, STAT1, TERF2, SRC, UBD, ABCG5,
ABCA1, ABCE1, GSK3B, TAP2, ABCA12, ABCG8, ABCA10, GRB2, MSN, STAT3, ABCA13, ABCA3, RAD23B, ABCC6
